# Variola virus double-strand RNA-binding protein (gene: E3L)

Organism: Homo sapiens
Source: Enrichr library Virus-Host PPI P-HIPSTer 2020
Set type: human proteins that interact, or are predicted to interact, with a virus or viral protein
Resource: http://phipster.org/

Genes (73):
GRB2, ENO1, H2AJ, H2AC1, H2AC12, TARS1, STAT3, H2AC20, HSPA4, H2AC4, TRIM28, PRKRA, YWHAE, H2AC11, EP300, ARF6, CUL2, DTX3, MYC, SRPK2, BRCA1, H2AC7, TP53, ILF3, CSNK2A1,
H4C1, FN1, MACROH2A1, HSPA8, ELAVL1, SPTAN1, RAD23B, H2AX, NUMA1, ATM, EGFR, SUMO2, STAU1, H2AC14, EZR, H2AC25, TRAF6, HSPA5, SQSTM1, TPM1, NPM1, CUL1, DHX9, PSMD4, ITGA4,
EEF1A1, SRC, H2AC6, MSN, H2AZ2, CUL3, STAT1, H2AC18, B2M, COX4I1, MRPL44, ARRB2, STAU2, DCUN1D4, BAG3, CDK2, COQ7, UBD, CHMP3, VCAM1, APP, RNPS1, UBC
